Organism: Rattus norvegicus
Source: Gene Ontology annotations
Aspect: molecular function
Evidence codes: IEA electronic annotation; ISO sequence orthology

Genes annotated directly (1):
- Ccl7 (C-C motif chemokine ligand 7): enables, IEA; ISO

Genes annotated directly: enables, ISO (4):
- Ccl4 (C-C motif chemokine ligand 4)
- Creb3 (cAMP responsive element binding protein 3)
- Ccl5 (C-C motif chemokine ligand 5)
- Ccl3 (C-C motif chemokine ligand 3)

GO term: CCR1 chemokine receptor binding
Binding to a CCR1 chemokine receptor.
Identifier: GO:0031726
Synonyms: macrophage inflammatory protein-1 alpha receptor binding
Parent terms: is a CCR chemokine receptor binding
